# AHRR (aryl hydrocarbon receptor repressor)

Organism: Homo sapiens
Source: ChEA3 tissue library, osteoblast
Content: genes co-expressed with the factor in samples of this tissue

Co-expressed genes (300):
ATP2A2, SPEN, SETD1B, DLG5, CNTNAP1, LDB2, SMAD3, CPT1A, VASN, TIPARP, MAVS, PHF8, FAM120A, SCARA3, BACE1, EFCAB14, CTD-2228K2.1, TNRC6A, SELENON, YTHDF1, WDR91, ERBB2, STIM2, PCDHGB5, PDPR,
PHF2, RERE, PPP1R9B, CTC-281F24.5, PRRT1, SETD5, KCNS2, LIX1L, FZD7, ADD1, LRRC41, GPRASP1, DENND11, RARG, ADAMTS9, CLCF1, AGPAT3, SLC9A5, EXTL3, CREBBP, FAM20C, ZDHHC7, TMEM43, TMEM248, APMAP,
RPRD2, CD248, MESD, PDGFRA, ZCCHC2, TAPBP, PUM1, UBP1, DGCR2, MARVELD1, CXCL12, FARP2, CDC42EP2, COL16A1, ZNF512B, BCL9L, NSD1, SLC9A8, TAF1, RBPMS, TRAK1, ZNF318, ABHD17C, GPR176, NAGA,
ACE, NLGN3, CRAMP1, NAALADL1, ARHGAP35, NFKB1, ANKRD13B, SRCAP, GLYR1, NFATC4, TRRAP, ANKRD17, APLP2, CACNA1C, OSR1, ZBTB4, SGSH, C2CD2, BAHCC1, PHF12, RAB7B, BRD4, LONP2, MAGEE1, ZNF398,
AC000078.5, TRPV4, DGKE, GABRE, EXT2, PHKA2, SETD2, ANXA11, PTGIS, FAM234A, ATP8B2, LRP5, BCL3, GDF5, SLC12A9, COL1A2, IRX5, ADAMTS1, IL17RB, VSIR, KDM2A, SSH3, OSBPL7, SUDS3, RAF1,
TRIOBP, TNRC18, DAG1, ZBTB40, BMERB1, IGFBP4, ZC3H7B, CPD, HCFC1, FAM43A, LYARP1, PPIL2, KMT2B, DSTYK, SEPTIN9, EXT1, PRSS12, FBXW2, CDC42EP3, PRICKLE3, RALGPS2, CTDSP2, PRRC2C, TGM2, LAMC1,
TECPR2, MOB3C, ENG, ATXN7, AKAP12, RP11-822E23.6, THBS1, MTCL2, MCM3AP, ARID1A, PCDHGA11, TRAF3, EP300, DAGLA, TBC1D24, MORC2, PLEKHG4, DNAJC14, SARM1, ATP6V1B1, UNC119B, HNRNPA1P49, NFIX, CHD8, ABCC1,
SCAF4, PGM5, NAA16, SON, TM9SF4, IRAK4, CNOT12, NFRKB, CBX6, PBX1, BCORL1, ANKRD13C, PHLPP2, SLC25A44, CRTC3, SOCS5, ZNF783, ALX3, SIRAL2, ANKRD13A, TJP1, JAK1, TTC7A, CEMIP, ADAMTS15,
ATXN2, CTNND1, PTGFRN, SVIL2P, GSTM5, SUN2, GTF2IRD1, S1PR2, LARP4B, KMT2D, SLC35E2B, NHSL2, KCTD3, RP4-682C21.2, WWC3, SMPD1, CH17-472G23.4, SRRM1, ARHGEF40, RIPK1, SEC16A, SRC, LRRK2, SYNJ2, NFIC,
SLC7A6, NHS, S1PR3, FAM193A, BTN2A3P, ENTPD4, SATB1, YLPM1, ANKRD33B, AP1G1, PTGER1, FOXQ1, COLEC12, MAB21L1, RP11-536L3.4, MLLT6, PRPF40B, NCOR1, FOXJ2, AC023908.1, CTD-2102P23.1, R3HDM2, EEF1A1P42, GGTLC4P, MIDEAS,
TRIM3, ZNF662, ARHGEF11, SYNC, GGTLC2, AP5B1, N4BP1, POGK, KCNK2, GPATCH8, MTMR11, STRIP1, CAB39, SF3B1, CHD2, SSH1, MIA3, GGT7, ARID1B, ATN1, MAML1, AXIN2, ARHGAP20, FNBP4, TMEM119,
KIF7, STK36, MGRN1, ABCD1, ZNF75D, SCAF8, COG7, GON4L, LTBP3, HCG4P11, RP11-45M22.4, DHRS3, CYB561D1, POLR2A, MICAL1, ANK1, BIN3, IFNAR2, CICP14, ANKRD34A, FKRP, OTUD4, DOCK5, SUN1, TESK1
